resistance to methionine
Schizosaccharomyces pombe, PomBase single-locus phenotype annotations

An increased chemical resistance phenotype observed in the vegetative growth phase of the life cycle in which cells grow in the presence of a higher concentration of methionine than normal.

Identifier: FYPO:0009049
Synonyms: resistance to methionine during vegetative growth; resistant to methionine
Parent terms: is a increased resistance to chemical during vegetative growth

Genes whose perturbation gives this phenotype (1):
- dri1 (RNA-binding protein involved in heterochromatin assembly Dri1): dri1delta (deletion, cell growth assay) PMID:34984977
